GO term: plasma lipoprotein particle clearance
Species: Gallus gallus
Database: Gene Ontology annotations
Description: The process in which a lipoprotein particle is removed from the blood via receptor-mediated endocytosis and its constituent parts degraded.
Identifier: GO:0034381
Synonyms: lipoprotein particle clearance
Parent terms: is a multicellular organismal process; part of regulation of plasma lipoprotein particle levels
Child terms with annotated genes: low-density lipoprotein particle clearance (6); high-density lipoprotein particle clearance (1); very-low-density lipoprotein particle clearance (1); oxidised low-density lipoprotein particle clearance (1)
Aspect: biological process
Evidence codes: IBA biological aspect of ancestor; IEA electronic annotation

Genes annotated directly (2):
- CD36 (CD36 molecule): involved in, IEA
- SCARB1 (scavenger receptor class B member 1): involved in, IBA

Further genes annotated to more specific terms (5):
- ADIPOQ (adiponectin, C1Q and collagen domain containing)
- APOA5 (apolipoprotein A5)
- APOB (apolipoprotein B)
- DGAT2 (diacylglycerol O-acyltransferase 2)
- LDLRAP1 (low density lipoprotein receptor adaptor protein 1)
